# Abnormal Thyroid Hormone Metabolism 1

Organism: Rattus norvegicus
Source: Rat Genome Database disease ontology annotations
Evidence codes: ISO sequence orthology

Genes annotated directly (1):
- Secisbp2 (SECIS binding protein 2): ISO from OMIM; ISO from CTD PMID:19602558; ISO from ClinVar PMID:24033266

Identifier: DOID:9002068
Synonyms: SECISBP2-RELATED DISORDER; THMA1
Parent terms: is a thyroid gland disease
